microRNA set: GO0018343 protein farnesylation
Species: Mus musculus
Database: miEAA, miRWalk GO mature

microRNAs (1):
mmu-miR-7b-5p
